MP_DECREASED_SUSCEPTIBILITY_TO_ATHEROSCLEROSIS
Mus musculus, MSigDB 2026.2.Mm, Mammalian Phenotype Ontology

less likely than normal to develop thickening and loss of elasticity of arterial walls, involving lipid deposition and thickening of intimal layers within arteries

Exact source: MP:0005341

Members (10):
- Olr1 (oxidized low density lipoprotein (lectin-like) receptor 1)
- Csf1 (colony stimulating factor 1 (macrophage))
- Shc1 (src homology 2 domain-containing transforming protein C1)
- Dennd5b (DENN domain containing 5B)
- Apoe (apolipoprotein E)
- Hps5 (HPS5, biogenesis of lysosomal organelles complex 2 subunit 2)
- Spp1 (secreted phosphoprotein 1)
- Hps4 (HPS4, biogenesis of lysosomal organelles complex 3 subunit 2)
- Tnfsf4 (tumor necrosis factor (ligand) superfamily, member 4)
- Pla2g15 (phospholipase A2, group XV)
